Organism: Homo sapiens
Source: Enrichr library ARCHS4 TFs Coexp
Set type: genes whose expression correlates most with the named gene across public RNA-seq samples
Resource: http://amp.pharm.mssm.edu/archs4

Genes (299):
SYNJ1, GABPA, VWCE, STK33P1, TBC1D4, TMEM26, PSMG2, AGO4, CCDC8, CRK, KCNK17, LTA4H, CHD1L, GPRASP1, RP5-1056L3.3, ATF7, ST13P20, TOGARAM1, RP11-12M9.3, TSHZ2, MAGED2, SLC30A9, NFE2L2, ZBTB35, FFAR1,
UBA6, NPBWR1, POLR2MP1, FLT4, CDRT15P14, CUL3, FNIP1, TMEM219, VPS13C, TMEM87B, WDR59, ARHGAP17, NAP1L4, CKAP5, G6PC2, TRIQK, HNRNPA1P18, CIROZ, CTD-3145H4.1, KTN1, KCNK7, MTND4P11, RPL18P11, GALNTL5, FAM86C1P,
BACH1, CDC42SE2, ABCA6, MOB1B, LHFPL6, SNX18P3, PAX6, GUSBP6, RP4-669L17.8, PDGFRA, FAM135A, PPP1R3G, ZFTRAF1, COL3A1, SGF29, SPMIP3, L3HYPDH, ATP7A, MSH5-SAPCD1, COL15A1, ZNF57, RP5-1052I5.2, ZNF623, INSL6, ARID1B,
VPS11, PRKD1, RP13-726E6.2, ZNF292, DCAF8L2, DNAJC19P9, RIN2, ARK2N, RP11-16E23.4, RP11-324H7.1, PDCD6IP, TMEM39B, RP11-248C1.3, PDCD6IPP1, GCG, SOS1, GNS, AC005752.10, BTBD18, CD99, ISLR, MMS19, LAMA2, GLUD1, MXRA7,
LDAH, GPHA2, ZNF662, CTB-167G5.7, ENOSF1, CREBL2, RP11-126D17.1, RBM28, RP11-552F3.12, PFN4, TIA1, FZD1, YPEL4, FCF1P2, CYB561A3, UQCC1, RAB40B, CPXM1, ACER1, PRELID3A, SLC7A14, CNBD2, YBX3, THRA, ECHDC2,
PLA2R1, METTL1, ZSCAN32, P3H1, RP4-669P10.19, PANO1, MATN2, TMEM8B, GPR153, TBK1, SPIN1, EGFLAM, ST6GALNAC4P1, TMEM170A, AKAIN1, TVP23A, GPRASP2, NT5C3B, TTC21B, BRF1, RGPD5, KRT8P43, REV3L, LIPM, RP11-613M10.9,
MCTP2, RP11-724O16.1, USP40, EGFEM1P, ZNF429, SAPCD1, NAGLU, CNTNAP3P2, FAM149B1, FKBP7, PLBD1, IGFL4, DCN, SPOP, LNX1, EGR4, EPS15P1, NXF1, SLC30A8, LAMA4, GSTA3, NBPF15, PER3, NOSTRIN, LINS1,
AL365202.1, ISYNA1, FAM30B, EXOC7, RP11-56M3.1, SERTAD3, RP11-1415C14.4, VN1R87P, SSR1, RP11-632K20.6, ELP1, IQCB1, FGD5, NBPF8, RP11-465B22.3, NUP133, ETNK1, FSCN2, RP11-30L15.4, SBF1P1, ST13P10, SCG5, TCF25, RPL7L1P3, SEC31A,
LRRC41, SGCG, GNAI1, TBC1D19, SLC7A2, ZNF599, LATS2, RP11-1O7.1, UTP14A, OSR2, TIMM9P2, CDH11, RAB2B, ZNF835, CEP95, POLR3F, RP11-278L15.6, EDNRA, PHIP, DELE1, KLF14, PDIK1L, CLASP2, TRIM13, AC112198.1,
CYP2AB1P, RP11-793H13.12, ZNF222, KCNH6, RP11-90H3.1, RPL21P43, EDC3, CCDC62, MDFIC, INKA1, RFX6, TMEM260, KLF4P1, BMPR2, TFB2M, ITGA9, THSD1, SLC25A42, UNC5C, SYF2, GSTA4, PCM1, TNXA, ST13P2, GFOD3P,
SULT1C5P, CCNJP2, TIAM2, RP11-115M14.1, CACNA2D2, TBC1D3P5, PDHX, MEIS1, DPY19L3, ERO1B, MCPH1, CD34, RAI2, KRT8P13, RP11-392E22.5, CLCN6, ZNF446, NID1, IL11RA, LRRC8C, SIGLEC8, NCSTN, BTC, SCAF8, PAM,
KANSL1, MROH1, RPL6P7, ABCA8, ZNF530, RNF112, THBS3, REV1, COG4, NEMP2, SMOC2, SNAI2, PLD2, LRRN1, ZNF26, CNTLN, INTS4P1, ZNF83, SENP6, TUT1, HMGN2P11, ADAMTS5, OGN, RAB34

Gene list: PLAGL1 human tf ARCHS4 coexpression
